immune deficiency due to impaired neutrophil phagocytosis and migration
Homo sapiens, GenCC gene-disease validity submissions

Identifier: MONDO:0850067

Genes (1):
- MRTFA (myocardin related transcription factor A): supportive (autosomal recessive, Orphanet) PMID:32128589
